mercury ion binding
Bos taurus, Gene Ontology annotations

Binding to a mercury ion (Hg2+).

Identifier: GO:0045340
Synonyms: Hg ion binding; mercury binding
Parent terms: is a transition metal ion binding
Aspect: molecular function
Evidence codes: IEA electronic annotation; ISS sequence or structural similarity

Genes annotated directly (1):
- PARK7 (Parkinsonism associated deglycase): enables, ISS; IEA
